Organism: Rattus norvegicus
Source: miEAA, miRWalk GO mature

microRNAs (4):
rno-miR-1-3p, rno-let-7d-5p, rno-miR-132-3p, rno-miR-499-5p

microRNA set: GO0001975 response to amphetamine
